GO term: maintenance of cell number
Species: Macaca mulatta
Database: Gene Ontology annotations
Description: Any process by which the numbers of cells of a particular type or in a tissue are maintained.
Identifier: GO:0098727
Parent terms: is a developmental process
Child terms with annotated genes: skeletal muscle satellite cell maintenance involved in skeletal muscle regeneration (1); stem cell population maintenance (34)
Aspect: biological process
Evidence codes: IEA electronic annotation

Genes annotated directly (1):
- ZIC3 (Zic family member 3): involved in, IEA

Further genes annotated to more specific terms (34):
SOX9 CDC73 ASCL2 HES5 METTL14 NOG PHF19 LEO1 MMP24 PIWIL2 NANOG CDH2 ZFP36L2 IGF1 CTR9 NOTCH1 BSX PAF1 KLF4 A0A5F8AA05 PADI4 JAG1 SETD6 NANOS2 TUT4
REST GNL3 DLL1 RTF1 SIX2 HES1 TCF15 FZD7 PROX1
